PUMAFENTRINE
Homo sapiens, Probes & Drugs

Targets (4):
- PDE4A (phosphodiesterase 4A): biochemical pActivity 8.15
- PDE4B (phosphodiesterase 4B): biochemical pActivity 8.15
- PDE4C (phosphodiesterase 4C): biochemical pActivity 8.15
- PDE4D (phosphodiesterase 4D): biochemical pActivity 8.15
